Organism: Homo sapiens
Source: TFLink, small-scale evidence

Targets (5):
- TP53 (tumor protein p53): inferred by curator [TRRUST]; PMID 29087512, 22618232
- ICAM1 (intercellular adhesion molecule 1): inferred by curator [TRRUST]; PMID 29087512, 17699163
- WT1 (WT1 transcription factor): inferred by curator [TRRUST]; PMID 18231640, 29087512
- MYC (MYC proto-oncogene, bHLH transcription factor): inferred by curator [TRRUST]; PMID 20052289, 29087512
- BRCA1 (BRCA1 DNA repair associated): inferred by curator [TRRUST]; PMID 29087512, 22618232

Transcription factor: IFI16 (interferon gamma inducible protein 16)
